negative regulation of lamellipodium morphogenesis
Macaca mulatta, Gene Ontology annotations

Any process that stops, prevents or reduces the frequency, rate or extent of lamellipodium morphogenesis.

Identifier: GO:2000393
Parent terms: is a negative regulation of developmental process; is a negative regulation of lamellipodium organization; is a regulation of lamellipodium morphogenesis
Regulates: negatively regulates lamellipodium morphogenesis
Aspect: biological process
Evidence codes: IEA electronic annotation

Genes annotated directly (1):
- KANK1 (KN motif and ankyrin repeat domains 1): involved in, IEA
